microRNA set: GO0005516 calmodulin binding
Species: Mus musculus
Database: miEAA, miRWalk GO mature

microRNAs (34):
mmu-miR-324-3p, mmu-miR-148a-3p, mmu-miR-145a-5p, mmu-miR-1a-3p, mmu-miR-190a-5p, mmu-miR-7b-5p, mmu-miR-297a-5p, mmu-miR-149-5p, mmu-miR-223-3p, mmu-miR-34b-5p, mmu-miR-148b-3p, mmu-miR-26a-5p, mmu-let-7b-5p, mmu-mir-29a, mmu-miR-219a-5p, mmu-miR-758-3p, mmu-miR-124-3p, mmu-miR-19b-3p, mmu-miR-152-3p, mmu-miR-24-3p, mmu-miR-181a-5p, mmu-miR-362-5p, mmu-miR-17-5p, mmu-miR-146a-5p, mmu-miR-136-5p,
mmu-miR-340-5p, mmu-miR-425-5p, mmu-miR-140-5p, mmu-miR-122-5p, mmu-miR-541-5p, mmu-miR-30e-5p, mmu-miR-9-5p, mmu-miR-15a-5p, mmu-miR-301b-3p
